DIDO1 (death inducer-obliterator 1)
Homo sapiens, GTRD 20.06

Method: at least one ChIP-seq meta-cluster of the factor in the promoter, -1000 to +100 bp from the transcription start site

Bound genes (1773):
HMGB1, MIR4512, NR1H3, ATP13A4, RPS26, CARD8-AS1, B3GALT9, PSTK, VMA12, RNF14P2, MAP3K7, CEP89, ENSG00000245958, UBE2Q1, ACOX3, RNPC3, ENSG00000273674, ENSG00000271040, TBC1D2, ENSG00000256073, FRG1CP, CCDC159, ENSG00000214439, SLC38A9, DPM3,
ARRDC1-AS1, MRPL53, ZNF785, ISLR2, POLR1H, ENSG00000261832, MBTPS2, RAD17, AKAP3, ATF7, PRMT3, MRPL54, DYNC2I2, NDUFC2, ENSG00000233509, ENSG00000279306, ZNF408, NAT10, ADPRS, LINC00523, ENSG00000254275, ATF7IP2, ELP3, NOP10, GPATCH3,
PPP1R12C, CEP57L1, CSTF1, RNF213-AS1, GARS1, ENSG00000227482, DYNC2LI1, AURKA, ATAD2, TJAP1, ZBED5-AS1, CCT6B, MRPL48, CALM3, IPO4, INO80B-WBP1, VWA8-AS1, ENPP3, CCT4, LINC00680, NDOR1, IPPK, LINC01098, TMEM205, NAF1,
NUDT19P5, MRPL40, TMEM128, MIR4727, RPLP0, FBXO28, MANBAL, SCYL3, ENDOV, FASTKD2, RRM1, MIS18A, AK6, ENSG00000254692, CCDC124, ISY1, GBA1LP, RAD54L, NDUFS3, PRR3, LTN1, TDG, ZSCAN16-AS1, MAP2K1, HMGXB3,
ITGA7, ANAPC2, RIF1, AC005523.1, BNIP1, NUTM1, TBPL1, BRD7, CEP63, ERH, PFKM, SFSWAP, SNRPF, ANGPTL4, SF3B6, ENSG00000270316, SMG7, ARHGEF1, ENSG00000258529, RPL32P3, LRRC59, PSCA, ZER1, PRANCR, SMIM12,
AMBRA1, AGBL3, ENSG00000269476, UVRAG, ENSG00000256206, ST7-OT4, ABCA11P, KIAA0825, INO80C, ZNF426-DT, MARCHF8, ZNF524, PIGG, TADA1, AC103952.1, RPTOR, DHDDS, ATXN2, PGAP3, DDX55, GATM, NFX1, RABAC1, ZNF426, ARL1,
KLHL12, COX7A2L, OPA1, GTF3C5, C12orf43, MIMS1, RRN3, SEC11A, AARS2, CCNC, ECE2, ENSG00000261071, RIMOC1, MIR548AW, RBM45, PPIG, ADAT2, HAGH, IMPACT, TMEM167B-DT, HDAC4, RBBP5, TBC1D13, TAF3, ENSG00000258957,
RPS14, KCNH2, LOC105372295, ATG13, DEDD2, ANKFY1, MRPL55, SNRPB, IFT74, BMS1P4, NHP2, RRP15, ZNF501, TMEM109, ENSG00000214533, AP1G1, LUC7L, TAF13, ESS2, MKLN1-AS, GUSB, MTIF2, DHODH, SELENOH, MEN1,
SSU72, YKT6, ZNF688, CHMP1B, PSMB3, AAR2, BRPF1, VPS72, PRPF40B, MAPKAPK5-AS1, JRK, CCZ1, RTF2, PPP1R12B, COMMD1, AC015795.1, KATNAL1, HIRA, SLC24A1, MRPL42, MRPS15, PDSS1, CCZ1P1, SUGP1, TFCP2,
PARL, GUSBP11, NEURL2, TOR1A, AQR, POGZ, ZSCAN9, CDKAL1, LTA4H, CCNL2, SUPT7L, CHTF8, ZNF23, SART1, ITGB3BP, AL133467.2, NSMCE2, KNOP1, CHCHD1, FAM162A, RAD51C, SNU13, KIF15, ENSG00000267740, NDUFA9,
KCTD5, SNORA50C, LYST, NFKBIL1, ENSG00000251298, RABGGTA, USE1, ALG1, UBP1, GOLGA8B, ABCA17P, ENSG00000258311, TMEM258, ATP6V1G2-DDX39B, ACAD11, ENSG00000223546, NME1-NME2, CFAP57, XYLB, RAD51B, EMG1, TFPT, SLMAP, TSLIG1, KLK2,
ARSK, SPNS1, TBL3, ENSG00000280340, SEPTIN7P13, VPS50, ENSG00000274430, POLR1F, CLCN3, CNOT10, COX7A2, TRUB1, CRY1, PLD3, LRP4-AS1, AFG1L, UBA5, SKIC8, HERPUD2-AS1, CNBD2, COX7B, CALM2, GATC, TPI1P2, FIZ1,
LCORL, ENSG00000250299, ZNF396, MRPL1, TMEM79, ARHGAP1, DDX60L, SNIP1, RPL6, SRRD, AC025766.1, MAIP1, RIN3, TACO1, RRAGC-DT, ZNF317, GPATCH4, MIGA1, PPP4R3B, GABARAP, ENSG00000272662, CPNE2, ENSG00000174840, GBA1, IRGQ,
SPATA2, FRMD1, RAB30, CEP192P1, LINC01128, BPNT1, ANAPC10, EXOSC1, ENSG00000258325, LAMP1, USPL1, FCSK, KCTD2, NUP54, LYRM4, RRAGC, GTF2H4, FOXJ3, DDX31, NOC3L, BMS1P4-AGAP5, MTFR2, IKBKB-DT, SIRAL1, SCP2,
NDUFAF5, FAM228B, SESN1, CCDC86, DEPTOR, ATF7-NPFF, TRAF6, ERLEC1, AIMP1, AC090607.5, ZNF596, TFIP11, AC114488.3, AC118553.1, IFRD2, CASP9, MRPL47, PEX13, SZT2, PCSK6-AS1, NUFIP2, SETDB1, UBE3B, BORCS7, AC004908.2,
RBBP4, SLC35A1, RRAGA, TXNL1, FEM1A, RPL37, ZGPAT, NDUFAF1, RNF187, CNEP1R1, POP4, PSMA1, DNAJC16, MIPEP, CARD8, SSU72-AS1, STAM2, ZKSCAN3, ENSG00000251569, C3orf38, MTTP, ANKRD40, NRBF2, PATL1, MIR4766,
ZNF266, ARL8B, TYW5, U2SURP-AS1, YAE1, DHX40, GUSBP1, COPS7B, TAF2, STK16, AOPEP, MALSU1, NELFA, ATP8A1, ZBTB17, TRMU, UBQLN1, FAM9B, ERCC5, MYO3B-AS1, PSMB7, ENSG00000246250, AFG2B, VPS26B, AK9,
ZNF16, MRPS31, AC093503.1, KAT7, RTTN, TMEM131, ENSG00000283590, ZNF721, RPF2, SNORD15A, PSMF1, MFF-DT, ENSG00000232508, PMPCB, LOC124903629, TNPO3, STAM, MIR4519, YBX1, SAMM50, CKMT2-AS1, EBNA1BP2, RAG1, MKRN2, PCID2,
LOC100996437, SMPD4BP, VPS51, SLC39A3, TYW3, ZNF507, SPPL3, SMARCD2, CTR9, DCTN5, HSF2BP, FMC1, C1QL4, GGA1, MCM7, ZNF791, MPZL3, YIPF2, KDM8, PSMG2, AC025442.1, SNHG17, CCDC142, EMG1-1, AL691403.2,
ZBTB6, ENSG00000262099, TRPC4AP, MRPS34, TOMM40L, NRAS, PPP2R3B, PGS1, STX18, LSM10, BANCR, NUP153, DUS2, SLC39A9, ZNF2, ENSG00000272645, TXN2, EIF2D, PUS10, NPHP1, TRMT10A, SP8, TMEM248, TRMT5, MRPS33,
URB1, DHX36, C1D, ENSG00000273432, C1orf74, ENSG00000273154, COA1, LIAS, TMX2, VPS54, MZT2A, SIKE1, ACCS, CDK5RAP1, PSMC3, CDK7, METTL17, ECHDC1, GOLGB1, RRP36, NUP107, GNL1, ENSG00000228293, NAGPA, ARK2N,
COPS8, KATNB1, CLPX, DMAP1, COX16, VMAC, TMEM245, GFM2, PCYOX1L, AC002310.2, PIN4, KBTBD6-DT, GAN, ERLIN2, CCNI, NRDE2, ARHGEF7, ZC3HC1, METTL9, LINC01287, FBXL12, ABCF2, TMED10, MRPL30, CFAP20,
CENPS-CORT, FCF1, DDX51, MDH1, MED27, MLEC, ENSG00000259130, AC019131.1, GINS3, ENSG00000277602, CIAPIN1, S100PBP, GPS2, RPS20, PCLAF, ZNF629, UFC1, SMARCAD1, LARS2, ENSG00000258704, AC068205.2, FAM117A, AL358933.1, DRG2, ENSG00000124224,
ENSG00000281311, LOC105372480, EIF4E2, ANXA2, PSMD8, CCDC97, ERBB2, SNRPD1, MTRF1, AC012065.1, CSTF2, CGB2, DNAJC7, C17orf75, MRPL22, HADHB, ENSG00000255508, UBQLN1-AS1, GM2A, EIF2A, ZNHIT3, CHFR, ZNF689, TIMM10, COX19,
EIF4E, SEC14L1, TARDBP, WWP2, EME2, CTSA, HEMK1, ENSG00000283023, RPUSD4, DHX33, MDH1B, LINC02882, GPALPP1, AL353708.3, BUD13, PPIL4, GPBP1, SUPT16H, ZNF581, FAM50B, PSMD6, ENSG00000269590, ZSWIM8, ENSG00000228274, ENSG00000236617,
THUMPD1, RPL18, NFE2L1, TSPYL6, ST3GAL2, CLPTM1, POLR3B, IPO11, RCAN1, ELF1, SUCLG1, TTC31, MPLKIP, EIF3F, MED28, TSLIG2, HEXA, ENSG00000256966, NAPG, EIF5A, ROMO1, POLR2C, ZNF580, SLC38A6, NDUFB6,
TBCK, TRDMT1, WDR83OS, LOC124903031, COX6C, EIF3H, CCDC174, SENP7, NSUN6, PES1, ZNF223, BOD1L1, XTBD1, OAZ3, RPS25, ALG10B, DNAJB12, SNHG33, TIMM21, GUCD1, RNA5SP21, PET117, ECD, LONP2, RPL26,
LRRC37A5P, AOC1, IQCK, ANKRD17, BLZF1, MRPL3, MAN2C1, ZNF394, ITFG2-AS1, ATXN2L, ZNF26, THUMPD3, C2CD2L, ZNF221, VPS4B, NDC1, PLEKHM3, RNMT, GEMIN7, PEF1, MRPS23, ARFRP1, AC009961.1, ENSG00000283352, BUD13-DT,
MAU2, AC090844.2, ACAD9, RNF185, HARS1, ZKSCAN2, CDCA7, USP31, FBXO8, RBSN, MBD3L1, BANP, TOMM5, DPH1, ZKSCAN4, ALKBH1, SEPSECS, EIF2B1, MRPL20-AS1, ATP5PD, ZNF263, TMED9, MGRN1, ZSCAN12, COMMD2,
HYCC2, ATP8B1-AS1, TAB3, MRPL27, EIF3E, BAD, MPHOSPH10, ZFHX2, TNIP1, AC139493.2, ENSG00000272721, NEK2, SCAP, ARAP1, AL133551.1, TMEM41A, UBAP2L, CLTC, EHMT1, KCTD9, TEFM, PAXBP1, POLR2M, LMAN2, PDCD7,
ADAP2, FAM149B1, COQ3, EPCIP-AS1, ENSG00000227492, SCO1, TIMM29, BAZ1B, C19orf38, PNKD, ZNF200, ENSG00000252211, TMEM18, NDUFA7, PHB2, KIAA1143, HMOX2, NME1, FARS2, C8orf33, IQCC, ENSG00000264920, WDR26, SRRM5, MED8,
CCDC146, ZNF165, CTDP1, METTL2B, LINC01409, VPS26A, RTN4IP1, CTBS, TM9SF2, DNAJC18, RNPC3-DT, COQ4, ATP5PB, GTF2IP12, NOP14, TRIP4, CNOT9, IFRD1, RAB18, RTEL1, ABT1, PSMD3, JAGN1, NCBP2AS2, PRKAB2,
ENSG00000260519, PPP4R3B-DT, PUM3, ZNF562, LOC100507250, CFAP410, ZNF3, EOGT, DNAJB11, TMCO1, NABP2, GDAP1, MTMR4, TAF11, UBXN2B, USP40, WDR36, MITD1, LZTFL1, RPUSD2, LINC01732, LOC105379327, WASHC5, ENSG00000255568, CDCA2,
ENSG00000280331, ACP2, ENSG00000260735, MIR3928, ADGRG7, ABCB8, ZNF623, SUGCT, QTRT1, MRPL37, PSMG3, ETAA1, PRSS30P, DNAAF10, PEX3, ENSG00000272994, MCM8, DNAJC25-GNG10, NOL8, FBXW9, PITHD1, MRPS22, PRAME, GRK4, RPS3,
NDUFV1-DT, PNO1, SYT12, WDR77, SLC36A1, ENSG00000253695, SPAST, AC092068.1, ENSG00000271220, NCBP2, GLUD1P3, SLC9A1, WASHC2FP, SLC7A6OS, EAF1, ZNF830, HPS5, SEC23IP, MRPL39, ADSS1, GPR107, C6orf52, AGA, ENSG00000228327, EIF1AD,
SSNA1, ALG10, DGCR8, PSMG3-AS1, ENSG00000225880, FAM187A, TSC1, CGGBP1, SMG5, ENSG00000215154, ENSG00000139323, CENPP, TAF1C, TMED1, TOP3B, MKRN3, REX1BD, STX16-NPEPL1, CEP44, MED18, ABCE1, VCPKMT, DNAJC1, DIABLO, AC145285.3,
ZNF335, MTLN, SNRNP27, ZNF546, LOC127814295, KLHDC9, AC103724.3, MRPL16, ZBTB40, RGS5, PEX26, SF3A3, AC008572.1, ENSG00000281501, CIDECP1, MAPRE2, RLF, STRIP1, CFAP69, BBS1, MTF2, AP4E1, POLR2J3-UPK3BL2, FRG1, ZNF770,
TBCEL, SMIM20, RPL29, ENSG00000283142, ATP6V1H, IFT56, TMEM14B, NDUFA11, NCAPD3, RALA, PCSK6, CWC25, SMIM13, WDR46, CALU, IREB2, SCG3, GPR137, AC083843.2, RPA3, ALKBH3, TMEM101, MDGA1, ENSG00000184220, SEC11C,
ENSG00000167774, ALG14, STRADB, ZNF526, SP2, GFI1B, TMA16, TSFM, AL162171.1, NBAS, LOC105376944, NMRAL1, MTPAP, TUBGCP6, ZDHHC6, ZBED8L, ENSG00000233529, AC016027.1, MFF, ZCCHC7, ENSG00000247324, ENSG00000257800, CWF19L2, AP3S2, UTP4,
RPS3A, TFAP2A, ECSIT, DDX18, NAA20, LAPTM4A, ALG5, ASB6, UBXN6, FANCD2, SNRPE, ZSCAN31, HTRA2, RETSAT, HPS4, ENSG00000261067, C6orf89, VPS41, SMG7-AS1, DNTTIP2, RPL36, DNAAF19, PEMT, ZNF614, TRIAP1,
EMC3, SLC25A26, TARS2, MIR762HG, USP30, CLASRP, MCTS1, SRD5A1, ZNF292, APBA3, ENSG00000267001, BUD23, CCDC163, UBB, BLOC1S1, PWP1, MED23, RBM28, INTS14, TRMT61B, NUP85, ENSG00000253603, FBXO45, IDH3B, ARMC8,
FARSA, FIG4, NKAPD1, BRWD1, CREBL2, JPX, WDR4, UTP20, PRAME-AS, ZDHHC16, HNRNPA0, MPDU1-AS1, TIGD6, LAS1L, SUB1, TBP, LTAP1, RNU7-27P, CHMP4A, GALC, NDUFB3, SLC35A5, RFC4, EME1, NMNAT1,
WDSUB1, RPSAP31, C9orf85, SMAP2, ADPRM, ENSG00000100101, CCN1, ZNF490, ATP2B4, AC100835.1, DBR1, MIR5188, SIN3B, RAB3D, FLT3LG, ENSG00000180385, LAMTOR5, INTS7, GZF1, METTL15, TRAK2, RANBP6, BANF1, RNF115, ENSG00000279212,
NOL12, CTNNB1, ENSG00000254732, ZNF502, HINT3, RNF216, NR2C1, FLAD1, ENSG00000254860, NVL, WDR70, ZBTB35, MECOM, RANBP10, MTX2, ENSG00000203441, ARPP19, METTL6, INTS2, EIF3G, LEMD2, GTF2IRD1P1, RTEL1-TNFRSF6B, POM121, GTF2B,
TRMT10C, ZC3H18, EXOC2, STAT6, CCDC22, LARP4, MCRS1, WDR53, PCM1, RPIA, DCP1A, GOLGA3, LRP6, PIGT, TOR1B, MED24, WSB1, MNAT1, PIGL, TMEM237, NORAD, ENSG00000280277, GLB1L, HSD11B1L, ZNF561-AS1,
FBXW2, ABCA3, MED15, DZANK1, NOC4L, FBXL9P, TFIP11-DT, PCCB, BCL2L2-PABPN1, EIF2S1, NDUFV1, HARBI1, CAMK2D, CENPW, STX18-AS1, HNRNPH2, SLC27A5, ZNF397, ATF6-DT, GTF2H3, BBS5, METTL25, KIF9, WDR83, DNAJC30,
SMG8, CDK12, RAB30-DT, LZIC, TSNAXIP1, TIGD1, MRPL13, TSEN15, FEN1, TMT1B, COMMD3, NDUFS7, ENSG00000255507, LSG1, MAGOH, OPN3, ENSG00000254929, ENSG00000251003, DPY19L4, NUFIP1, TRMT6, COASY, EMC2, PRPF31, TRUB2,
ZBED5, PHF5A, KAT5, TOR1AIP1, UFSP1, NDC80, GPHRA, UQCC4, SAXO1, ARFIP1, TTC4, ZNF561, MAPKAPK5, TOX4, LINC01347, ZNF576, ENSG00000279901, SCAND1, MTERF4, ATP6V1G2, PIH1D2, ST7-AS1, MRPL9, UBL5, COPS8-DT,
KLHDC4, PINX1, ZNF331, SEC13, TSN, ENSG00000267314, PRADC1, RPS28, TMEM184C, ATR, AREL1, NUP133, RNU6-271P, TMEM242, BOD1, Z98884.1, MFN2, SKIC3, TRAPPC9, ENSG00000235790, PDE6D, VARS2, THTPA, ZDHHC7, PPP5D1P,
C19orf47, SLC44A1, CYB561D1, INTS1, RAB2B, AL732314.6, MTBP, MRPL33, C1orf35, SAR1B, VPS13B, WDPCP, ENSG00000280440, MTOR, KLHL18, MRPS18C, GTF3C3, FAM135A, NDUFB5, ENSG00000259899, NUP205, PPT1, MED28-DT, SLX9, MCEE,
CSTF2T, RRP1B, POLDIP2, RNGTT, COMMD5, USP37, TMEM39A, TIMM23, ZNRD2, LRRFIP2, MTERF1, ANAPC15, ENSG00000224063, CWC22, SREK1, EDC4, RMDN3, LINC00690, C15orf40, TTC1, PARGP1, NXT2, TIMM23B, NKAP, SLF1,
PMF1-BGLAP, BPGM, TTC32, FAF1, DYNC2H1, ENSG00000244513, EEFSEC, VTI1A, THAP8, SRP54, SNRPF-DT, INO80B, SOD2, SMARCAD1-DT, ZNF805, RPL4, ENSG00000004866, ERI3, ENSG00000253618, MAF1, PARG, REXO4, C12orf76, BRWD3, TSKU,
IFT38, AC091271.1, PXN-AS1, MORC2, ZSCAN21, UBE4A, YME1L1, HERPUD2, ZNF461, ESF1, PRPF18, GTF2H1, NECAP2, AP000347.2, PRKCSH, ENSG00000223734, PFDN6, MRM3, ENSG00000276784, TMEM167B, AP001062.2, EIF2B5, MTPN, ACBD3, DOHH,
SUDS3, ENSG00000269054, UBE2I, ENSG00000263809, BBX, MRPL44, MARCHF7, FERRY3, HELQ, ZWILCH, CCT7, STAM-DT, STEEP1, CWF19L1, PRKCI, GFM1, HEXA-AS1, DPAGT1, ADSL, RECQL5, YAE1-DT, LDAH, AGGF1, FBXL6, BLOC1S5,
CCDC191, SEC22B, TTC13, JMJD4, STX16, CCAR2, COQ9, UQCC6, EXO1, METTL4, ARV1, VPS25, NEK1, SEC24C, FO704657.1, CDKN2C, GNG4, SDAD1, BNIP2, WTAP, ABCB7, ENSG00000105793, ZNF391, PTPN11, FRG1-DT,
AP2B1, LAMTOR5-AS1, SNRPD3, FBXO15, NUCKS1, PRR14, ENSG00000271991, MASTL, ENSG00000253258, NUDCD3, DBNL, FBXO7, TMEM109-DT, RUVBL1, LUC7L2, WDR37, PTPN21, WDR13, SMPD4, ENSG00000254119, POLR1HASP, RAD51AP1, AUP1, ADO, AC133552.5,
MED19, TIMMDC1, ADPGK, SAP30BP, SLIRP, WASHC2C, FAM21EP, HUS1, DFFA, POLR3F, ZNF268, WARS1, ENSG00000260729, BECN1, CDK11B, PHAX, CCDC59, AC103808.3, QTRT2, CYREN, FAHD1, SNHG20, GSTCD, ZNF133, EXOSC8,
PLAA, SRGAP3, NGDN, SNHG11, HOOK2, AP4M1, ADSS2, ZNF213-AS1, AC242426.3, MTO1, KLHL20, SLC35A3, DLAT, GTPBP3, ENSG00000256407, STARD10, AC012313.9, ACO2, SECISBP2, RFC3, SHARPIN, EFCAB7, OPLAH, TUT1, STMN3,
TPRKB, CBFB, ATP6V1D, ENSG00000260233, MARK4, ZNF417, POLR3A, YJU2, ENSG00000260404, HEATR1, APTX, GMFB, FRA10AC1, BMS1, EFTUD2, MRPL20, ORMDL3, ZNF558, TEX14, TSLIG3B, GIRGL, WDR25, ZSCAN25, WDR24, EXD2,
THG1L, NDUFB7, ZNF212, RBM42, TELO2, CACYBP, ATAD3B, GATB, ZNF644, NFS1, TNPO2, SERP1, STOML2, KCTD16, KBTBD4, ABHD17B, KCTD10, LINC03016, UQCC1, INTS12, LINC00667, MINCR, NCOA4, DTL, ALS2,
NKAPP1, TRMT44, LOC107984643, LOC124901355, MRPS35, AHCY, YARS1, SLC35E1, CYB5R5, ABCF1, AC211476.2, TMEM208, SNORD104, SENP1, PPCDC, CPEB4, AC008734.2, CHML, MCF2L2, POLR3C, SRSF11, COMMD9, PMF1, TIGD4, ZCCHC9,
ENSG00000223635, ATF6, ZMAT2, GUF1, EXOC4, KRR1, AC093249.2, HDAC6, KBTBD6, ODAD3, ENSG00000246877, PPIP5K2, WDR62, NOL7, ENSG00000262879, PFDN4, FRS2, CDKL3, THAP1, ENSG00000267140, POLL, ENSG00000223508, NUP155, NDUFA12, AL109811.4,
CEP76, ENSG00000256377, ENSG00000196295, U2SURP, DDX1, ALG3, EXOSC3, AL031665.2, MYL12-AS1, POLR2K, SMIM30, WDR31, SMC3, ENSG00000282024, RANBP2, STX8, ANKRD17-DT, PANK4, CXXC1, CHUK, HADHA, PPP1R37, AC015631.1, CALCOCO1, GLA,
FAM114A2, SELENOOLP, TOMM22, EEF1A1P23, C3orf85, FBXL18, ENSG00000186448, ERI1, CRYBG2, SNRNP35, FDX2, PEX14, TSR2, THEM4, SPTLC1, GLUD1P2, SNAP47, VAC14, CSTPP1, CENPS, ENSG00000144455, TM2D3, BRIX1, TBCCD1, TULP2,
CDC123, MACC1, UMPS, MCAT, MICOS13, ENSG00000167807, LTO1, CUL4A, CKAP5, ENSG00000260927, NDUFC2-KCTD14, ENSG00000279579, PSMB1, MCMBP, ENSG00000260608, AC104662.2, AC068473.5, TSKU-AS1, ENSG00000196605, FAAP24, PPP6C, APOOL, MRPS31P5, DNAAF11, MTMR9,
GORASP2, TMEM9B, ENSG00000277511, MMACHC, BMS1P1, SLC35B1, ADNP, TMEM230, LOC124904669, ENSG00000259522, ENSG00000115239, ENSG00000169084, TMEM203, AC026191.1, ENSG00000280671, QRSL1, VPS13B-DT, SNORD54, MORC1, ATAD3A, NBPF25P, GIHCG, PRMT7, SDHB, ISY1-RAB43,
C19orf81, HDAC4-AS1, NSUN2, NME7, MZT2B, NDUFV3, KDM5C, ENSG00000283108, HARS2, INTS5, ENSG00000224358, KMT2D, CFAP52, AAMP, TRAPPC4, LAMTOR3, EXOC1, FDXACB1, KAT14, AP3M2, UBC, DNLZ, ZNF484, CHD8, BRMS1,
CTDP1-DT, ATL2, ENSG00000273571, FNDC3A, NCLN, PSME3, FADS2, SLC4A1AP, MYL12B, ENSG00000272195, CNIH3, UMAD1, IFTAP, TAF9, NSA2, DPCD, ZNF205, RER1, ELMOD3, CHLSN, PRXL2B, CRYZ, VWA8, MIX23, RPS6KC1,
TMX2-CTNND1, RPL9, AC242426.2, ZDHHC5, WASHC2A, SOCS1, ADAR, RPS7, CLN3, EDC3, MEF2A, NUDT5, POLD3, CLK3, BLOC1S5-TXNDC5, SNAPC5, ZC3H6, ENSG00000230216, PRPSAP1, ATP5MC3, RAD1, GEMIN6, POC1B-GALNT4, SNRPC, RBL1,
BRF2, CIAO3, PRIM2, PALB2, RPF1, LRRC40, CRBN, WIPF2, CCZ1B, COMMD4, COIL, YIPF5, LINC01547, CFAP68, BCL2L2, ATG4C, CACTIN, NUF2, AC034102.3, FAM220A, PEX16, SPHK2, CNOT2, SMTN, GIN1,
MIR5091, TBCD, SNHG25, ENSG00000258924, LTV1, SLC52A2, MFAP3, POLR2J, POLR2J4, ENSG00000273596, MAGOH-DT, EMC4, TIPIN, DNAJC25, ZCCHC24, SFTA2, ZNF514, ATG3, COQ5, GLOD4, TVP23B, ENSG00000273269, TENT2
